PMC7966680-mmc2.xlsx-Treg Signature-Up
Homo sapiens, Enrichr library Rummagene signatures

Study: PMC7966680
Set type: gene sets mined from supplementary tables of open-access papers
Resource: https://rummagene.com/

Labelled up (218):
AURKA, RRM2, CCR3, PDP1, MEGF6, ICA1, GAL3ST4, ADTRP, STAMBPL1, ID3, MINPP1, ERI1, USP15, MNDA, ABHD5, LRRC32, RMND5A, SESN3, RBMS3, LEF1, SELL, RASA2, SNAPC3, NOG, PIK3IP1,
BUB3, PITPNM2, TNFRSF9, PDE3B, MARCHF3, CTLA4, TTN, SMC6, PSG4, HS3ST3B1, HEXIM1, BCAS1, FCRL2, MEOX1, ADAM12, SLC12A6, LBH, STMN1, VAV3, NAALADL1, RAD54L, TRIM16L, DUSP10, TIGIT, GBP3,
HPGD, RHOH, PDE4B, FANK1, CLN5, AEBP1, MCM5, IRF4, YPEL2, ADAT2, FCRL3, DIP2A, RTKN2, PELI1, HAVCR1, UCK2, PEX2, ABTB3, FLNB, FCRL1, IGF1R, TXK, PEX7, PECAM1, LAMC3,
OTULINL, SMPD3, ZGRF1, SLC8B1, EGR1, JAKMIP1, GBP1, EPB41L5, TTK, FANCC, FOXO1, AK3, HLA-DRB1, SGMS1, PSG3, AKR1C4, SWAP70, TK1, PYHIN1, CSGALNACT1, MYB, ZBTB32, KALRN, RAB33A, GLRX,
IL10RA, HDAC9, CCM2, SEMA3G, PSG6, GBP5, RGS1, SELP, TENT5C, PSG9, F5, CSF2RB, UBL3, MKI67, PDK1, GABARAPL3, AKIP1, TGIF1, CCNB2, TSHR, LMCD1, MGME1, CCDC141, PXYLP1, FCRL5,
SETD7, CDK14, SLC14A1, C1QTNF6, CCR8, MYO15B, IKZF4, SSTR3, RIN3, HAVCR2, LGALS3, MLLT3, AKR1C1, ARRDC3, CASK, CEACAM6, NUAK2, CEACAM7, PLCL1, TBC1D4, METTL27, GPA33, HLA-DRB5, IL17RB, SUOX,
CCNA2, GNPTAB, ZCCHC14, MRC1, UXS1, ATAD2, FCMR, TPR, STAM, SNX9, WHRN, FCER1G, TAFA2, FOXP3, AKR1C3, CEACAM5, ARID5A, DUSP4, PSG8, IL2RB, TJP3, BIRC3, HLA-DRB3, CDCA7L, PMAIP1,
COX10, TYMS, USP11, SHMT2, GBP2, CAMK2D, SLC16A1, CEACAM1, TSPAN32, HLA-DRB4, CNKSR2, LCN10, PSG7, OSER1, MYO5C, HACD1, GABARAPL1, TULP4, HVCN1, MAPK13, IKZF2, PNPLA7, AKR1C2, OAS1, BORCS5,
PSG1, GRK3, SLC17A9, RPS6KA5, SAT1, TLR5, DNAH8, CLNK, NABP1, TIMD4, IL2RA, PTGIR, TRIM16, RBM38, BTG2, ZWINT, ZNF606, CCR10
